Organism: Danio rerio
Source: ZFIN single-gene phenotypes, by affected structure or process
Aspect: zebrafish anatomy

Genes whose perturbation gives this phenotype (1):
- bmp5 (bone morphogenetic protein 5): (decreased amount) TU + MO2-bmp5 ZDB-PUB-161030-13

Phenotype: perineuronal satellite cell
A non-neuronal cell that surrounds the neuronal cell bodies of the ganglia.
Identifier: ZFA:0009237
Synonyms: perineural satellite cell
Parent terms: is a glial cell (sensu Vertebrata)
